EIF4G2 K562
Homo sapiens, ENCODE eCLIP, as collected in the RBP Gene Set Collection v1.0

Content: genes whose RNA carries reproducible eCLIP peaks of the protein in the named cell line

Bound RNAs (1232):
AACS, AACSP1, ABCC1, ABCC4, ABHD2, ABL1, ACAP3, ACSF2, ACSM3, ACTN1, ACTR1A, ACVR1, ADAMTS14, ADARB1, ADAT2, ADGRE5, ADGRL1, ADI1, ADK, AFDN, AFF1, AFG2A, AGAP1, AGAP1-IT1, AGAP3,
AGK, AGO1, AGO2, AGPAT3, AGPAT4, AGRN, AHDC1, AHNAK, AHRR, AIG1, AK3, AKAP17A, AKAP9, AKIRIN1, AKT1, AKT2, ALDH1A2, ALOX5, AMBRA1, ANK1, ANKHD1, ANKHD1-EIF4EBP3, ANKIB1, ANKLE1, ANKLE2,
ANKMY1, ANKRD11, ANKRD24, ANKRD28, ANKZF1, ANO10, ANO9, ANP32A, ANP32E, AP2A1, AP2B1, APBA2, AQP1, AQP3, ARAF, ARAP1, ARAP3, ARF3, ARHGAP12, ARHGAP18, ARHGAP22, ARHGAP35, ARHGAP6, ARHGEF1, ARHGEF10,
ARHGEF16, ARHGEF2, ARHGEF7, ARID2, ARID3A, ARIH2, ARK2N, ARL15, ARMC10, ARPC1B, ARV1, ARVCF, ASAH2B, ASAP1, ASCC2, ASGR1, ASH1L, ASIC4, ASL, ASMTL, ASMTL-AS1, ASPNAT, ASPSCR1, ASXL1, ATF2,
ATF5, ATL2, ATP11A, ATP2A3, ATP6V0C, ATP6V0D1, ATP9B, ATXN2, ATXN7L1, AXIN1, B4GALNT4, B4GALT2, BAG6, BAHCC1, BAIAP2, BAZ2A, BBC3, BCAR1, BCAT1, BCL7A, BCR, BCRP3, BHLHE40, BICRA, BICRAL,
BIRC6, BMP1, BMP2K, BMS1P1, BPHL, BRD10, BRD2, BRD4, BRD9, BRF1, BSG, BTBD1, BTBD2, BTNL9, C11orf24, C16orf95, C19orf25, C1orf159, C1orf216, C21orf58, C22orf39, C8orf44, C8orf44-SGK3, CABIN1, CACNB1,
CALN1, CALU, CAMSAP1, CAMTA1, CAPN15, CAPZB, CARD11, CARHSP1, CARM1, CASKIN1, CBFA2T3, CCDC102A, CCDC142, CCDC26, CCDC32, CCDC57, CCDC88C, CCDC9, CCNY, CCNY-AS1, CCS, CCSAP, CCZ1P1, CD2AP, CDC25B,
CDC34, CDC37, CDC42EP4, CDC73, CDH24, CDK16, CDK6, CDK8, CDRT4, CELF2, CENPC, CEP131, CEP170B, CEP192, CEP295, CEP72, CERS2, CHCHD3, CHD4, CHD9, CHFR, CHID1, CHLSN, CHMP7, CHST11,
CHUK, CIC, CLASP1, CLCN7, CLEC16A, CLIC1, CLN3, CLN6, CLPTM1L, CLPX, CLSPN, CLSTN3, CMIP, CMSS1, CNN2, CNOT1, CNOT12, CNOT6, CNOT6L, COG7, COL18A1, COMMD10, COP1, COPS7B, COPZ1,
CORO1C, CORO2A, CORO7, CORO7-PAM16, COTL1, CPED1, CREB3L2, CRLS1, CROCC, CRPPA, CRTC1, CRY2, CRYBB2P1, CSNK1E, CSNK2A2, CSRNP1, CST3, CTBP1, CTBP2, CTDSP2, CTDSPL, CTIF, CTNNA1, CTNS, CUL4A,
CUX1, CWF19L2, CXXC5, CYB5R3, CYBRD1, CYFIP1, CYRIB, CYTH3, CYTOR, DAB2, DAP, DAPK1, DAZAP1, DCAF1, DCAF6, DDN-AS1, DDR1, DDRGK1, DDX54, DENND1A, DENND4B, DGLUCY, DHRS3, DHRSX, DIDO1,
DIP2A, DIPK1C, DLEU1, DLG4, DLG5, DMD, DNAJB6, DNM1, DONSON, DOT1L, DPH5, DPH7, DPY19L3, DRD4, DSCR4, DTX2P1, DTX2P1-UPK3BP1-PMS2P11, DUSP22, DUXAP9, DVL1, DYNC1I2, DYNC2I1, DYNLL2, DYRK1A, E2F1,
E2F3, EAF1, ECPAS, EEF1AKMT2, EEF1D, EHD2, EHMT1, EIF1AX, EIF3A, EIF3B, EIF4A1, EIF4G1, EIPR1, ELL, ELOF1, EMID1, EML2, ENPP3, EP400, EPB41, EPB41L1, EPIC1, EPS15L1, ERBIN, ERI3,
ERICH1, ERMAP, ESRRA, ESRRB, ETFB, ETS2, EVI5L, EXD3, EXOC3L4, EXOSC7, EZH2, EZR, F11-AS1, FADS3, FAF1, FAM117A, FAM178B, FAM53A, FAM53B, FAM53C, FARS2, FBRSL1, FBXL18, FBXO11, FBXO41,
FBXW11, FBXW9, FGFR4, FH, FHIT, FHL3, FLNA, FLNB, FLOT1, FMNL1, FN3KRP, FNDC3B, FOXJ3, FOXK1, FOXN2, FOXRED1, FTX, FUS, FZR1, G3BP1, GAB1, GABRG3, GAK, GALNT2, GALNT7,
GATA2, GATA2-AS1, GATAD2A, GDA, GEMIN4, GET4, GGA2, GID4, GLB1, GMEB2, GNA12, GNA15-DT, GNAS-AS1, GNB1, GNB1L, GOLGA3, GOLGA4, GOLGA8B, GOLPH3, GOPC, GOSR2, GPC5, GPCPD1, GPSM1, GRAMD1A,
GRAMD4, GRB10, GRIPAP1, GRK3, GRTP1, GS1-600G8.3, GSE1, GSTP1, GTF2IRD1, GTPBP1, GTPBP6, GUK1, GULP1, GYPC, HBE1, HBG1, HBG2, HDAC1, HDAC4, HDAC6, HDAC7, HDDC2, HDGFL2, HDHD5, HECTD4,
HELLPAR, HEMGN, HERC1, HERC2, HERC2P2, HERC2P3, HERC2P9, HHEX, HIC2, HIF1AN, HIP1, HIPK2, HIRA, HK1, HMBOX1, HNRNPF, HNRNPU, HNRNPUL2, HNRNPUL2-BSCL2, HOOK2, HOXB3, HP1BP3, HPCAL1, HSPA4, HSPBP1,
HSPG2, HTT, IFITM10, IFNAR2, IFNAR2-IL10RB, IFT122, IFT140, IGF2BP1, IGF2BP3, IGF2R, IGFBP4, IK, IKZF1, IKZF4, IL11RA, IL17RA, IL1R1, IL9RP3, ILRUN, IMMP2L, INMT-MINDY4, INPP5A, INTS1, INVS, IPO11,
IPO13, IQCE, IQSEC1, IRF3, ITFG2, ITGAM, ITPRIP, IWS1, JADE1, JAG2, JAK1, JARID2, JMJD1C, JRK, KANSL1, KAT6A, KAZN, KBTBD11-OT1, KCNAB2, KCNIP2, KCNJ6, KCNMB2-AS1, KCNQ5, KCTD15, KDM1A,
KDM2A, KDM2B, KDM4A, KDM4B, KDM6A, KEL, KIAA1328, KIF18B, KIF1A, KIF24, KIFC1, KIZ, KLC1, KLF13, KLF3, KLHDC10, KLHDC4, KMT2C, KMT5C, KPNA4, KPNB1, LAMA5, LAMP2, LARP1, LARP4,
LARS1, LASP1, LCLAT1, LDB1, LDLRAD3, LEMD3, LIG1, LINC00106, LINC00540, LINC00923, LINC00963, LINC01088, LINC01169, LINC01237, LINC01359, LINC01399, LINC01597, LINC01667, LINC02476, LINC02566, LINC02609, LINC02615, LINC02878, LMBR1, LMNA,
LMNB2, LNPEP, LONRF1, LPCAT1, LPIN1, LRCH1, LRCH4, LRFN1, LRIG2, LRP5, LRP5L, LRP8, LRPPRC, LRRC37B, LRRC4B, LSM14A, LSP1P5, LTBP4, LYN, LZTS2, MACC1, MACROD1, MAD1L1, MAEA, MALAT1,
MAML2, MANBA, MAP2K1, MAP2K7, MAP3K2, MAP4, MAPK1, MAPK14, MAPK15, MAPK8IP3, MAPKAPK2, MAPKAPK3, MAPRE3, MARCHF3, MARCHF6, MARK2, MARK3, MARK4, MAST1, MATN1, MAX, MBNL2, MC1R, MCU, MED13,
MED24, MED27, MEF2A, MEF2D, MEGF6, MEIS2, MELK, METTL22, MFGE8, MGAT1, MGAT3, MGAT5, MGC4859, MICAL1, MICAL3, MICALL2, MIER2, MINDY4, MIR17HG, MIR3667HG, MIR3681HG, MIR4435-2HG, MIR612, MITF, MKNK2,
MLLT1, MLLT6, MLXIP, MLYCD, MMAB, MNMIP1, MOB1A, MORN1, MPP1, MRPS6, MRRF, MSI2, MSN, MTCL2, MTHFR, MTRR, MUC4, MYC, MYCBP2, MYEOV, MYO18B, MYO19, MYO1D, MYO9B, MYRF,
MYSM1, N4BP3, NAA15, NACC1, NACC2, NADSYN1, NAF1, NAP1L1, NASP, NAV1, NCAL1, NCKAP1L, NCOA1, NCOA3, NCOR2, NDRG1, NDST1, NDUFA10, NDUFA6, NEAT1, NECAB3, NEIL2, NENF, NFATC2, NFATC3,
NFIA, NFIC, NFIX, NFKBIE, NIBAN1, NIBAN2, NKAPP1, NKTR, NLK, NMU, NOC2L, NOL4L, NOP14, NPEPL1, NPHP4, NPLOC4, NPRL3, NR6A1, NRF1, NRSN2, NSD2, NSUN6, NT5DC1, NTRK1, NUCB1,
NUCKS1, NUDC, NUDT3, NUMA1, NUMBL, NUP153, NUP160, NUP188, NUP210, NYNRIN, OARD1, OAZ1, OCA2, OLA1, OR51B5, OSBPL2, OSBPL5, OTUD5, PACC1, PACSIN2, PAFAH1B1, PAICS, PAK4, PAK6, PALM,
PAN3, PANX2, PAPLN, PARD3, PARN, PARVB, PAX8-AS1, PCBD2, PCBP1-AS1, PCDH9, PCGF2, PCGF3, PCMTD2, PCNP, PCNT, PCSK9, PDCD6, PDCD6-AHRR, PDE4A, PDE8A, PDIA5, PDXK, PEX14, PFKFB4, PFKL,
PFKP, PGAP2, PGK1, PHF19, PHF2, PHF21A, PHF2P2, PHGDH, PHRF1, PHTF2, PIAS1, PIAS4, PICALM, PIEZO1, PIGQ, PIGS, PIGU, PILRB, PIM2, PIN1, PIP4K2A, PIP5K1B, PIP5K1C, PIP5KL1, PISD,
PITPNM2, PKD1P6, PKD1P6-NPIPP1, PLCL1, PLEC, PLEKHA2, PLEKHB2, PLEKHN1, PLEKHO2, PLPPR2, PLPPR3, PLXNA1, PLXNB1, PNCK, PNISR, PNMA8A, PNPLA7, POLA1, POLE, POR, PPARGC1B, PPFIA3, PPIL2, PPP1R12A, PPP1R12C,
PPP2R2D, PPP2R5E, PPP4R2, PPP6R1, PPP6R2, PPT2, PPT2-EGFL8, PRDM15, PRKAR1B, PRKAR2B, PRKCA, PRKCB, PRKCD, PRKCZ, PRKDC, PRKN, PROSER2-AS1, PRPF6, PRR5-ARHGAP8, PSKH1, PSMD12, PSMD14, PSMD5, PTBP3, PTDSS2,
PTGS1, PTK2B, PTMS, PTP4A2, PTP4A3, PTPN1, PTPN11, PTPN4, PTPRF, PTPRJ, PTPRS, PTPRVP, PTS, PTTG1IP, PUM1, PVT1, PXK, PXN, PYCR3, PYDC2-AS1, QPRT, QSOX2, R3HDM1, R3HDM2, RAB31,
RAB40B, RAB40C, RAB8A, RABGAP1L, RAD54L2, RADIL, RAI1, RALB, RALY, RANBP1, RAP1GAP, RAPGEF1, RAPGEF2, RAPGEF6, RAPGEFL1, RARA, RASA1, RASA3, RASSF1, RBFOX2, RBM33, RBM38, RBM6, RBSN, RCL1,
RDX, REEP6, RELT, RERE, RFX2, RFX3, RGS12, RHOBTB3, RHOC, RHOG, RHOH, RHOXF1, RHPN1, RIPOR3, RNASET2, RNF121, RNF126, RNF168, RNF169, RNF213, RNF216, RNF217, RNF24, RNFT2, RNH1,
RNPEP, ROR2, RPH3AL, RPN2, RPRD1A, RPS10-NUDT3, RPS6KB2, RPTOR, RREB1, RRM2, RRP1, RSF1, RSKR, RTEL1, RTEL1-TNFRSF6B, RTL10, RTN4, RUNX1, RUSF1, RXRA, RYBP, SAMD4A, SANBR, SAP30BP, SBNO2,
SCAF11, SCARB1, SCARNA2, SCARNA7, SCARNA9, SCCPDH, SDC3, SDCCAG8, SDF4, SEC14L1, SEMA7A, SENP3-EIF4A1, SEPTIN11, SEPTIN6, SEPTIN8, SEPTIN9, SERBP1, SERPINB1, SETD5, SF1, SFMBT2, SFSWAP, SFT2D1, SGMS1, SGPL1,
SH3BP5, SH3GL1, SH3GL3, SHOX2, SHTN1, SIN3B, SKI, SLC12A4, SLC12A7, SLC13A3, SLC19A1, SLC1A5, SLC22A20P, SLC25A21, SLC25A22, SLC25A42, SLC25A48, SLC26A11, SLC27A1, SLC35B4, SLC38A1, SLC38A5, SLC43A1, SLC45A4, SLC6A19,
SLC6A6, SLC6A8, SLC7A1, SLC9A1, SLC9D1, SMAD3, SMAP2, SMARCA2, SMARCC2, SMC6, SMG7, SMOC2, SMYD3, SNAP47, SND1, SNHG17, SNRNP70, SNX29, SP1, SPAG9, SPATS2, SPEG, SPEN, SPG21, SPI1,
SPIDR, SPN, SPOPL, SPPL2B, SPRED2, SPTA1, SPTB, SRBD1, SREBF1, SRF, SRP14-DT, SS18L1, SSBP1, SSBP3, SSBP4, SSH1, SSH2, ST3GAL3, ST6GAL1, ST7, ST7-OT4, STAG2, STAG3L5P-PVRIG2P-PILRB, STAT5B, STAT6,
STAU1, STK26, STRBP, STRN, STRN3, STX16-NPEPL1, STX18-AS1, STX1B, STX3, STXBP1, STXBP2, STXBP5, SUCO, SUMO3, SUN1, SUSD6, SYCP2L, SYNJ2, SYTL1, TAF4, TAL1, TANGO2, TANGO6, TAOK2, TAPT1,
TARDBP, TBC1D13, TBC1D5, TBCD, TBL1X, TCAF1, TCF12, TCF25, TCF3, TCF4, TEAD3, TELO2, TENT4B, TEPSIN, TERT, TET1, TET3, TEX264, TFDP1, TFR2, TGFB1, TGFBR3, THOC2, THRAP3, THRB,
TIMM23B-AGAP6, TIMM9, TLK1, TLN1, TM9SF4, TMC6, TMED5, TMEM131L, TMEM164, TMEM175, TMEM181, TMEM230, TMEM238, TMEM63A, TMEM74B, TMEM91, TMOD1, TNFAIP3, TNFAIP8, TNFSF9, TNIK, TNK2, TNKS, TNPO2, TNRC18,
TNS1, TOP1MT, TPCN1, TPCN2, TPGS2, TPST2, TRAF3, TRAF7, TRAK1, TRAPPC10, TRAPPC12, TRAPPC9, TRIM24, TRIM25, TRIM65, TRIM8, TRPM4, TRPS1, TRRAP, TSLIG1, TSNARE1, TSPAN32, TTC3, TTC38, TTL,
TTYH2, TUBGCP3, TUBGCP6, TVP23C-CDRT4, TXLNG, TXNRD2, UBAC1, UBAP1, UBE2E1, UBE2H, UBE2J2, UBE2L3, UBE2R2, UBE4A, UBR3, UBTF, UCK2, ULK1, UNC5B, UPF1, UPF3B, USH1G, USP10, USP15, USP16,
USP2-AS1, USP25, USP34, USP36, USP47, UVSSA, VCL, VILL, VKORC1L1, VMP1, VPS33A, VPS52, VPS53, VRK1, VRK3, VWA8, WAS, WASF2, WDR1, WDR27, WDR4, WHRN, WNK1, WNT5B, WSCD2,
XIAP, XPO1, XPO7, XRN2, XXYLT1, YES1, YIF1B, YME1L1, YTHDF3, ZBTB40, ZC3H3, ZCCHC24, ZCCHC7, ZDHHC11, ZDHHC14, ZDHHC18, ZEB2, ZFPL1, ZFPM1, ZFPM2, ZFYVE28, ZGPAT, ZKSCAN3, ZMAT2, ZMIZ1,
ZMIZ1-AS1, ZMYND8, ZNF12, ZNF146, ZNF148, ZNF169, ZNF274, ZNF275, ZNF280A, ZNF331, ZNF346, ZNF383, ZNF432, ZNF496, ZNF507, ZNF562, ZNF565, ZNF566, ZNF592, ZNF605, ZNF609, ZNF644, ZNF691, ZNF692, ZNF707,
ZNF710, ZNF740, ZNF778, ZNF804A, ZNF850, ZNRF2, ZYX
